3',5'-cGMP-stimulated cyclic-nucleotide phosphodiesterase activity
Rattus norvegicus, Gene Ontology annotations

Catalysis of the reaction: nucleoside 3',5'-cyclic phosphate + H2O = nucleoside 5'-phosphate; catalytic activity is increased in the presence of cGMP.

Identifier: GO:0004118
Parent terms: is a 3',5'-cyclic-nucleotide phosphodiesterase activity
Aspect: molecular function
Evidence codes: IBA biological aspect of ancestor; ISO sequence orthology; ISS sequence or structural similarity

Genes annotated directly (3):
- Pde10a (phosphodiesterase 10A): enables, ISS; IBA; ISO; ISS PMID:19689430
- Pde11a (phosphodiesterase 11A): enables, ISS; IBA; ISO
- Pde2a (phosphodiesterase 2A): enables, IBA; ISO
